Set: PMC4791205 F11
Species: Homo sapiens
Database: Enrichr library PFOCR Pathways 2023
Study: PMC4791205
Set type: genes read from a pathway figure of a published paper
Resource: https://pfocr.wikipathways.org/

Genes (10):
FGFR2, FGFR3, FGF1, LATS2, LATS1, FGFR1, PIK3CA, YAP1, FGFR4, FGF2
